Progenitor-like CD8+ T cell, Spleen
Mus musculus, CellMarker 2.0

Papers: Single-cell RNA-seq reveals TOX as a key regulator of CD8 + T cell persistence in chronic infection. Nature immunology 2019 (PMID 31209400)
Tissue: Spleen
Condition: normal

Marker genes (3):
- Id3 (inhibitor of DNA binding 3): experiment (PMID 31209400)
- Slamf6 (SLAM family member 6): experiment (PMID 31209400)
- Tcf7 (transcription factor 7, T cell specific): experiment (PMID 31209400)
